Organism: Pseudomonas aeruginosa PAO1
Source: Gene Ontology annotations
Aspect: biological process
Evidence codes: IBA biological aspect of ancestor; IEA electronic annotation

Genes annotated directly (1):
- trpS (tryptophan--tRNA ligase): involved in, IEA; IBA

GO term: tryptophanyl-tRNA aminoacylation
The process of coupling tryptophan to tryptophanyl-tRNA, catalyzed by tryptophanyl-tRNA synthetase. The tryptophanyl-tRNA synthetase is a class-I synthetase. The activated amino acid is transferred to the 2'-OH group of a tryptophan-accetping tRNA. The 2'-O-aminoacyl-tRNA will ultimately migrate to the 3' position via transesterification.
Identifier: GO:0006436
Parent terms: is a tRNA aminoacylation for protein translation
